# autosomal recessive nonsyndromic deafness 97

Organism: Danio rerio
Source: Alliance of Genome Resources disease annotations
Evidence codes: IEA electronic annotation

An autosomal recessive nonsyndromic deafness that has material basis in mutation in the MET gene on chromosome 7q31.

Associated genes (1):
- met (MET proto-oncogene, receptor tyrosine kinase): implicated via orthology, IEA based on MET (Hsa)

Identifier: DOID:0110539
Synonyms: autosomal recessive deafness 97; AUTOSOMAL RECESSIVE NONSYNDROMIC HEARING LOSS 97; DFNB97
Parent terms: is a autosomal recessive nonsyndromic deafness
